Organism: Mus musculus (genes given as human orthologs)
Source: Harmonizome dataset MPO Gene-Phenotype Associations
Set type: phenotype
Association: gene-phenotype associations from phenotyping studies of knockout mice
Measurement: association by various assays depending on phenotype

Genes (25):
ACAN, ALG10, CDH23, CDKN2D, CLDN9, CLRN1, COL11A1, CYS1, FGF20, FGFR1, GFI1, GSDME, HR, IGF1R, JAG1, LOC102723475, MYO3A, MYO7A, SLC12A2, SLC12A7, SLC26A5, THRB, TMPRSS3, TSHR, USH2A

Gene list: decreased cochlear outer hair cell number
decreased number (or less than the expected 3 rows) of the columnar outer hair sensory cells of the organ of Corti (Mammalian Phenotype Ontology, MP_0004402)
Link: http://www.informatics.jax.org/searches/Phat.cgi?id=MP:0004402
